GO term: mitochondrial tRNA wobble position uridine thiolation
Species: Mus musculus
Database: Gene Ontology annotations
Description: The process in which a uridine residue at position 34 in the anticodon of a mitochondrial tRNA is post-transcriptionally thiolated at the C2 position. This process involves transfer of a sulfur from L-cysteine to position C2 by several steps.
Identifier: GO:1990799
Parent terms: is a tRNA wobble position uridine thiolation; is a mitochondrial tRNA wobble uridine modification; is a mitochondrial tRNA thio-modification
Aspect: biological process
Evidence codes: IBA biological aspect of ancestor

Genes annotated directly (1):
- Trmu (tRNA 5-methylaminomethyl-2-thiouridylate methyltransferase): involved in, IBA
